Organism: Danio rerio
Source: FishEnrichr library GO Biological Process 2018
Set type: genes annotated to a Gene Ontology biological process

Genes (20):
- tnnt2a (troponin T type 2a (cardiac))
- ogdha (oxoglutarate dehydrogenase a)
- kcnk1a (potassium two pore domain channel subfamily K member 1a)
- lims2 (LIM zinc finger domain containing 2)
- lrrc10 (leucine rich repeat containing 10)
- lims1 (LIM zinc finger domain containing 1)
- kcnk1b (potassium two pore domain channel subfamily K member 1b)
- sgcg (sarcoglycan, gamma)
- si:ch211-266g18
- tpm4a (tropomyosin 4a)
- ogdhb (oxoglutarate dehydrogenase b)
- desma (desmin a)
- apex1 (apurinic/apyrimidinic endodeoxyribonuclease 1)
- ankhd1 (ankyrin repeat and KH domain containing 1)
- hbegfb (heparin binding EGF like growth factor b)
- bag3 (BAG cochaperone 3)
- strip1 (striatin interacting protein 1)
- nkx2
- rangrf (RAN guanine nucleotide release factor)
- myh11a (myosin, heavy chain 11a, smooth muscle)

Gene set: sgcd
